Organism: Mus musculus (genes given as human orthologs)
Source: Harmonizome dataset MPO Gene-Phenotype Associations
Set type: phenotype
Association: gene-phenotype associations from phenotyping studies of knockout mice
Measurement: association by various assays depending on phenotype

Genes (7):
- FGF3 (fibroblast growth factor 3)
- GBX2 (gastrulation brain homeobox 2)
- SHH (sonic hedgehog signaling molecule)
- DLX5 (distal-less homeobox 5)
- MAFB (MAF bZIP transcription factor B)
- HOXA1 (homeobox A1)
- EYA1 (EYA transcriptional coactivator and phosphatase 1)

Set: absent endolymphatic duct
missing small membranous canal of the inner ear; connecting membranous labyrinth with the endolymphatic sac (Mammalian Phenotype Ontology, MP_0000041)
Link: http://www.informatics.jax.org/searches/Phat.cgi?id=MP:0000041
